# hexosaminidase activity (GO:0015929)

Organism: Caenorhabditis elegans
Source: WormEnrichr library GO Molecular Function AutoRIF Predicted zscore
Set type: genes predicted for the term from their co-expression with genes already linked to it

Genes (200):
aagr-1, aagr-2, aagr-3, AC3.5, acox-1.4, acs-22, acs-3, acs-5, acy-4, alh-13, alh-3, aman-2, aman-3, apy-1, asic-2, B0252.3, bam-2, bar-1, bcc-1, best-14, bli-3, C03B1.13, C03B1.9, C05C9.2, C14B9.2,
C14H10.3, C15H9.4, C15H9.5, C18C4.7, C27H5.2, C29F3.7, C31E10.1, C44B7.11, C44C10.11, C44H9.6, C49A9.2, C51E3.6, catp-7, ceeh-1, cest-2.1, cest-26, cest-4, cest-5.2, cest-9.2, ckc-1, clh-1, cnnm-2, cpz-2, csq-1, ctsa-1.1,
cyp-25A2, daf-12, daf-8, dcar-1, dct-6, dec-7, dgat-2, dhcr-24, dhs-3, dnj-7, dpy-31, dsc-4, egl-8, enpp-1, F02C12.1, F07A11.4, F10D7.3, F11F1.1, F13D2.1, F17C11.12, F21C10.7, F21D5.3, F41C6.7, F42G2.2, F46C5.6,
F46H5.7, F53H8.3, F55H12.3, F56D5.6, F56F10.1, fbxa-185, fshr-1, fut-1, fut-8, gad-3, gba-1, gcp-2.1, gcy-28, gei-1, ges-1, gly-5, gtl-1, hir-1, hmit-1.3, hpo-25, hum-8, ifb-1, igdb-3, inx-15, inx-16,
ipla-7, itr-1, itx-1, ivns-1, K04A8.1, kcc-1, kcc-2, kgb-1, klp-4, kola-2, kola-5, lec-5, lgmn-1, lron-15, lron-7, lyst-1, mans-2, mct-4, mdt-15, mlt-3, mnr-1, mrp-1, mrp-3, ncr-1, nhr-232,
nhr-45, nhx-2, nhx-4, nid-1, oac-46, pamn-1, pat-2, pbo-4, pcp-3, pept-3, pezo-1, pfas-1, pgp-2, pgp-3, pmp-4, ppt-1, prx-12, prx-5, ptr-13, ptr-21, ptr-24, R03G8.3, R07E3.1, R08F11.1, R09B5.11,
R09F10.1, R09H10.5, sago-1, scav-1, sel-2, slc-17.6, smp-2, spin-1, spl-3, T04B8.5, T10B5.7, T19D12.6, T21C9.6, T23F2.2, tag-123, tep-1, tmem-135, tre-4, ttm-5, ttr-46, tyr-4, tyr-6, uggt-1, ugt-17, ugt-23,
ugt-3, ugt-49, ugt-58, ver-3, vglu-2, vglu-3, vpat-1, W10G11.19, wdr-62, xdh-1, Y105E8B.9, Y32F6A.4, Y32F6B.1, Y38F2AR.12, Y43C5A.2, Y46E12BR.1, Y54F10AM.8, Y57G11C.31, Y7A5A.1, ZC506.1, zipt-13, zipt-2.1, ZK1055.6, ZK1290.13, zmp-4
